Disease: hereditary spastic paraplegia 90A
Species: Mus musculus
Database: Alliance of Genome Resources disease annotations
Description: A hereditary spastic paraplegia characterized by motor impairment and progressive lower limb spasticity that has material basis in heterozygous mutation in the SPTSSA gene on chromosome 14q13.1.
Identifier: DOID:0070459
Synonyms: autosomal dominant spastic paraplegia 90A; SPG90A
Parent terms: is a autosomal dominant disease; is a hereditary spastic paraplegia
Evidence codes: IEA electronic annotation

Associated genes (2):
- Gm6993 (predicted gene 6993): implicated via orthology, IEA based on SPTSSA (Hsa)
- Sptssa (serine palmitoyltransferase, small subunit A): implicated via orthology, IEA based on SPTSSA (Hsa)
